# coronary artery disease; myocardial infarction

Organism: Homo sapiens
Source: Harmonizome dataset GAD Gene-Disease Associations
Set type: disease
Association: gene-disease associations curated from genetic association studies
Measurement: genetic association by data aggregation from genome-wide association and other genetic association studies

disease cluster belonging to disease group cardiovascular (Genetic Association Database)

Genes (30):
ACE, BRINP3, AGT, PRORP, REN, PON1, SOD3, MTHFD1L, SERPINE1, CETP, HMGCR, ALOX5AP, AGTR1, HMOX1, LRP8, ITGA2B, ABCB1, CX3CR1, ICAM1, GSTT1, GSTM1, APOA1, CYP3A4, PSMA6, SOD2,
NOS3, CD14, CYP7A1, MTHFR, NPR1
